Organism: Xenopus tropicalis
Source: Alliance of Genome Resources disease annotations
Evidence codes: IEA electronic annotation

Associated genes (1):
- LOC101731116: implicated via orthology, IEA based on RGS9 (Hsa)

Disease: bradyopsia 1
A braydopsia that has material basis in homozygous or compound heterozygous mutation in the RGS9 gene on chromosome 17q24.
Identifier: DOID:0070363
Synonyms: PERRS1; prolonged electroretinal response suppression 1; RGS9-RELATED CONDITION; RGS9-RELATED DISORDERS
Parent terms: is a bradyopsia
